# NEUROFIBROMATOSIS, TYPE 1-LIKE SYNDROME

Organism: Homo sapiens
Source: Enrichr library DisGeNET
Set type: genes associated with a disease
Resource: https://www.disgenet.org

Genes (10):
CALM1 CALM2 CALM3 EPHB2 MAPK1 NF1 PICALM RASA1 SNAP91 SPRED1
